MP_ABSENT_ORGANIZED_VASCULAR_NETWORK
Mus musculus, MSigDB 2026.2.Mm, Mammalian Phenotype Ontology

formation of vasculature, but failure to differentiate into stereotypic organized pattern

Exact source: MP:0000263

Members (8):
Crebbp Creld1 Foxo1 Kdr Paxip1 Piezo1 Ptprb Ttn
